Organism: Homo sapiens
Source: Harmonizome dataset Phosphosite Textmining Biological Term Annotations
Set type: biological term
Association: protein-biological term associations by occurrence of biological term in abstracts of publications describing phosphosite on protein
Measurement: association by text-mining

Genes (164):
CDC42 MSN RGS19 TRIO CENPA PDC PPP2CA ACACA ESR1 ARHGEF2 RASGRF2 SRC ARHGEF7 JUN ARHGEF15 GCM1 CXCR4 PTPRA RAB11FIP5 BLNK RAPGEF2 ARHGEF1 CYTH3 RAF1 TIAM1
VASP ARHGAP5 MAP2K2 ACP1 GRIA2 RASGRP2 BCR CREB1 PLEKHG6 CHN2 FYN DYNLT1 LCP2 PANX2 EZR CAV1 CD247 MAP2K1 NGEF CD22 RAB3IP CCKAR VAV1 GSK3B LAT
PLXNB1 ZAP70 GNA11 GOLGA2 SOS1 SWAP70 ARHGDIA PARVA GNAQ NHERF1 ITGB3 RASGRP3 MAPT PRKAA2 ETV1 PAK1 PLEKHG5 RPS6KB1 RET CCDC88A BAD LRP6 AKAP13 PRKAA1 CYTH1
IQGAP1 MAPK9 ASAP1 PTK2 PPP1R12A SRF PTK2B ATF2 H3C1 NTRK2 STK38 VAV2 RASGRF1 SNAPIN CBL HERC2 PLN MUTYH SH3BP2 PLCB1 DLG4 CFL1 STAT5A RASGRP1 ARAP3
CRKL NDEL1 EPHA4 EIF2B5 PXN NEK9 RAPGEF1 FGD1 PREX1 ARHGAP31 ARFGEF1 RPS6 SH2D3C DEF6 THEMIS2 PRKD1 EPHA2 CAMK2A STMN1 DOCK6 VAV3 MYL12B RHOA LRRK2 MAPK14
KALRN GBF1 CEACAM3 NOS3 AKT1 PDGFRA PI4KB NET1 RGS14 DCX MAP3K11 KDR ARHGAP35 HDAC5 TIAM2 CYTH2 LMTK1 OPRM1 RCC1 MAPK8 ARHGEF4 ECT2 PAK2 DOCK1 MYL9
MAPK1 AAK1 RYR2 PLCG1 RUNX2 MAPK3 DLGAP1 PRKCZ STAT3 ARHGDIB RAP1GAP2 EGFR DOCK7 PARD3

Set: guanine
A 2-aminopurine carrying a 6-oxo substituent. (Chemical Entities of Biological Interest Ontology, CHEBI_16235)
